Organism: Mus musculus
Source: Gene Ontology annotations
Aspect: biological process
Further genes annotated only to more specific terms: 408
Evidence codes: IBA biological aspect of ancestor; IMP mutant phenotype; ISO sequence orthology; NAS non-traceable author statement

Genes annotated directly (8):
- Ptprf (protein tyrosine phosphatase receptor type F): involved in, ISO
- Syngap1 (synaptic Ras GTPase activating protein 1 homolog (rat)): acts upstream of or within, IMP PMID:15470153
- Slc17a7 (solute carrier family 17 (sodium-dependent inorganic phosphate cotransporter), member 7): involved in, IBA
- Cyp19a1 (cytochrome P450, family 19, subfamily a, polypeptide 1): involved in, ISO
- App (amyloid beta precursor protein): acts upstream of or within, IMP PMID:10219973
- Slc17a6 (solute carrier family 17 (sodium-dependent inorganic phosphate cotransporter), member 6): involved in, IBA
- Pick1 (protein interacting with C kinase 1): involved in, NAS PMID:9883737
- Slc17a8 (solute carrier family 17 (sodium-dependent inorganic phosphate cotransporter), member 8): involved in, IBA

GO term: regulation of synapse structure or activity
Any process that modulates the physical form or the activity of a synapse, the junction between a neuron and a target (neuron, muscle, or secretory cell).
Identifier: GO:0050803
Parent terms: is a regulation of biological quality
Child terms with annotated genes: regulation of synapse organization (407); regulation of synaptic activity (6)
